Organism: Xenopus tropicalis
Source: Gene Ontology annotations
Aspect: biological process
Evidence codes: IBA biological aspect of ancestor; ISS sequence or structural similarity

Genes annotated directly (2):
- mfsd2a (major facilitator superfamily domain containing 2A): acts upstream of or within, ISS
- uso1 (USO1 vesicle transport factor): involved in, IBA

GO term: transcytosis
The directed movement of endocytosed material through the cell and its exocytosis from the plasma membrane at the opposite side.
Identifier: GO:0045056
Parent terms: is a vesicle-mediated transport; is a multicellular organismal process
